Organism: Mus musculus
Source: TransmiR v3, literature

Activated microRNAs (43):
- mmu-mir-382: PMID 23390484
- mmu-mir-154: PMID 23390484
- mmu-mir-370: PMID 23390484
- mmu-mir-453: PMID 23390484
- mmu-mir-758: PMID 23390484
- mmu-mir-412: PMID 23390484
- mmu-mir-376c: PMID 23390484
- mmu-mir-667: PMID 23390484
- mmu-mir-539: PMID 23390484
- mmu-mir-495: PMID 23390484
- mmu-mir-377: PMID 23390484
- mmu-mir-379: PMID 23390484
- mmu-mir-679: PMID 23390484
- mmu-mir-1193: PMID 23390484
- mmu-mir-1197: PMID 23390484
- mmu-mir-487b: PMID 23390484
- mmu-mir-299a: PMID 23390484
- mmu-mir-666: PMID 23390484
- mmu-mir-541: PMID 23390484
- mmu-mir-1188: PMID 23390484
- mmu-mir-134: PMID 23390484
- mmu-mir-409: PMID 23390484
- mmu-mir-668: PMID 23390484
- mmu-mir-882: PMID 23390484
- mmu-mir-299b: PMID 23390484
- mmu-mir-485: PMID 23390484
- mmu-mir-380: PMID 23390484
- mmu-mir-654: PMID 23390484
- mmu-mir-494: PMID 23390484
- mmu-mir-410: PMID 23390484
- mmu-mir-381: PMID 23390484
- mmu-mir-496a: PMID 23390484
- mmu-mir-544: PMID 23390484
- mmu-mir-376a: PMID 23390484
- mmu-mir-3072: PMID 23390484
- mmu-mir-341: PMID 23390484
- mmu-mir-411: PMID 23390484
- mmu-mir-329: PMID 23390484
- mmu-mir-376b: PMID 23390484
- mmu-mir-369: PMID 23390484
- mmu-mir-323: PMID 23390484
- mmu-mir-543: PMID 23390484
- mmu-mir-300: PMID 23390484

Transcription factor: Foxh1 (forkhead box H1)
